Organism: Homo sapiens
Source: Enrichr library Elsevier Pathway Collection
Set type: genes taking part in a curated pathway
Resource: http://www.transgene.ru/disease-pathways/

Genes (11):
CACNA1A, CACNA1B, CACNA1C, CACNA1E, CACNA1S, CACNG2, KCNJ3, KCNJ5, KCNJ6, KCNJ9, OPRL1

Set: OPRL1 -> Ion Channels
